Relations of Homo sapiens CHP1 in MSigDB transcription factor motif sets, through Pathway Commons

CHP1 has its expression controlled by ITGAL; JUN; NFE2L2; PAX4.